Organism: Homo sapiens
Source: DoRothEA, low-confidence levels D and E
Confidence scale: A (highest, curated) to E (lowest, predicted from motifs or co-expression)

Confidence E, positive mode of regulation (358):
ABHD15, ABHD3, ACAA1, ACY1, ADAM15, ADAM28, ADAMDEC1, ADPGK, ALG1, AMMECR1, AMPD3, AP1G2, AP1S3, APH1A, APOBR, ARHGAP27, ARHGAP30, ARHGAP4, ARHGAP45, ARHGEF1, ARID3B, ARL6IP1, ARRDC1, ATG16L1, ATP13A1,
ATP6V1A, ATP8B3, BAX, BCL10, BCL11B, BICDL1, BIN2, BLM, BLOC1S2, BLOC1S4, BORA, BRCA2, BTLA, C16orf54, C1orf74, C3orf62, C5orf34, C5orf63, C6orf62, CABP4, CANT1, CAPZA1, CARMIL2, CASP10, CASP2,
CASP3, CASP8, CBX2, CCDC88C, CCNF, CCR4, CCR7, CD1D, CD37, CD3G, CDC42SE2, CDCA4, CDK5R1, CDK7, CELSR1, CENPO, CENPU, CEPT1, CIAO2A, CIITA, CLK2, CLN8, CMTM7, CNDP2, CNPY3,
CNR2, CORO1A, CORO1B, CORO2A, CRYBG1, CSK, CYBC1, CYRIB, DAPP1, DBNL, DCAF12, DCBLD1, DCLRE1C, DDX55, DEF6, DENND1C, DENND2D, DERL2, DGKA, DISP2, DOCK8, DUS2, DUSP18, DUSP28, EDEM1,
EDEM2, ELMO3, ELOVL1, ERLIN1, EXOC1, EXOSC2, EYA3, EZH2, F11R, FAAP24, FAM78A, FANCD2, FANCF, FASTKD3, FCRL2, FERMT3, FGD3, FRAT1, FRAT2, FRMD8, FUT2, GCNT1, GEN1, GFOD2, GID8,
GMFG, GMIP, GORAB, GPSM3, GRK2, GRPEL2, GUSB, HELB, HIP1R, IKBKE, IKZF1, IKZF3, IL10RB, IL17RA, IL23A, IL2RG, IL7R, IQANK1, IRAG2, IRAK4, IRF8, KNOP1, KRTCAP2, KYNU, LBHD1,
LEF1, LPAR2, LPXN, LRATD2, LRRC56, LRRC57, LRRK1, LSM8, LTB4R, LTB4R2, LTO1, LY75, MACROH2A1, MAP3K1, MAPK13, MCM3, MCM9, MDM2, MEAK7, MED8, MFNG, MIOS, MMAA, MON1B, MPZL3,
MREG, MTG1, MXRA7, MYCL, MYD88, MYO6, NABP1, NAT1, NEK8, NFATC2IP, NLRC3, NRAS, NSF, NUDT19, NUDT5, NUP50, ORAI2, OSBPL3, OSTF1, OXNAD1, P2RX5, P2RX5-TAX1BP3, PABIR2, PARP12, PARP15,
PARVG, PASK, PBX4, PCLAF, PDCD6, PGBD4, PHACTR4, POLE2, PRKX, PROSER1, PRR11, PRR14L, PSD4, PSEN1, PSMB8, PSME3IP1, PTK2B, PTPN18, PTPN6, QTRT2, RAB11FIP4, RAP2B, RBPMS2, RCC2, RCSD1,
RDH13, REEP4, RELCH, RER1, RFWD3, RGS14, RHBDF2, RIPK3, RMI1, RNF135, RNF149, RNF34, RNFT1, RNPEP, RPS6KA1, RTCA, RTL10, S1PR4, SAMD9, SASH3, SEMA4D, SENP1, SFT2D1, SFT2D2, SH3BP1,
SH3BP2, SHKBP1, SIDT1, SIPA1L3, SIRT7, SIT1, SLAMF6, SLC16A13, SLC25A10, SLC35A2, SLC35C1, SLC35F6, SLC37A1, SLC38A9, SLC39A9, SLC49A3, SLC52A3, SLC71A2, SMARCD1, SORD, SP140L, SPTLC1, SPTLC2, SRSF9, SSH2,
STIL, STK10, STK16, STK17B, STK4, STXBP2, TACC3, TBC1D2, TBL2, TCAF2, TCF7, TDP1, TET3, TFR2, TIGD2, TIMELESS, TMCO1, TMEM102, TMEM154, TMEM156, TMEM179B, TMEM33, TMEM68, TMIGD2, TMX1,
TOR3A, TP53, TPM3, TRAF3IP3, TRIM11, TRIM13, TRIM14, TRIM25, TRIM35, TRIM56, TRMT2B, TRPV4, TSPAN14, TTC39C, TUT7, TXK, UBE2Z, UHMK1, UNC5CL, UNC93B1, VHL, VOPP1, VPS33B, WDR37, WDR55,
XPO6, ZBTB24, ZBTB33, ZC3H12D, ZDHHC13, ZDHHC20, ZDHHC24, ZDHHC6, ZKSCAN4, ZNF107, ZNF124, ZNF195, ZNF200, ZNF217, ZNF264, ZNF426, ZNF430, ZNF440, ZNF468, ZNF551, ZNF557, ZNF562, ZNF57, ZNF587, ZNF675,
ZNF700, ZNF764, ZNF765, ZNF799, ZNF823, ZNF92, ZSCAN16, ZWILCH

Transcription factor: ZNF101 (zinc finger protein 101)
